Gene set: REGULATORY TCELL FOXP3 4X GT CD4 TCELL
Species: Homo sapiens
Database: SignatureDB (Staudt laboratory)

Genes (11):
- NCMAP
- EPCAM
- NXPE2
- FOXP3
- IKZF2
- ITGAE
- KLRG1
- LAMC1
- MATK
- NEB
- TPR
